THOC5 (Homo sapiens): relations recorded in curated interaction databases

THOC5 interacts with AATF (BioGRID) [PMID 31363146]; ALYREF (IntAct/BioGRID) [PMID 15998806, 17190602, 19165146, 23222130, 23299939, 26496610 and 1 more]; ANO7 (BioGRID) [PMID 32176628]; ATF1 (BioGRID) [PMID 29884807]; BCLAF1 (IntAct/BioGRID) [PMID 26496610]; BRD4 (BioGRID) [PMID 32416067]; C19orf47 (IntAct/BioGRID) [PMID 26496610]; C9orf78 (BioGRID) [PMID 35241646]; CASP8 (IntAct) [PMID 34591642]; CCDC9 (IntAct/BioGRID) [PMID 26496610]; CFAP418 (IntAct) [PMID 36233334]; CHTOP (IntAct/BioGRID) [PMID 23299939, 26496610]; CIT (BioGRID) [PMID 31586073]; CPSF6 (BioGRID) [PMID 35271311]; CSF1R (HPRD) [PMID 10597251]; CSNK2A1 (IntAct/BioGRID) [PMID 22113938]; CXCR6 (BioGRID) [PMID 26496610]; DDX23 (BioGRID) [PMID 22939629]; DDX24 (IntAct/BioGRID) [PMID 26496610]; DDX39A (IntAct/BioGRID) [PMID 26496610]; DDX39B (IntAct/BioGRID) [PMID 15998806, 17190602, 26496610, 27684187, 32989256, 33961781 and 2 more]; DNAJC17 (BioGRID) [PMID 33957083]; E2F4 (BioGRID) [PMID 35253629]; EIF4A3 (IntAct/BioGRID) [PMID 26496610]; ESR2 (BioGRID) [PMID 29509190].
THOC5 interacts with FANCD2 (BioGRID) [PMID 31180492]; FMNL1 (IntAct/BioGRID) [PMID 26496610]; FUS (BioGRID) [PMID 29884807]; FYTTD1 (IntAct/BioGRID) [PMID 26496610]; GOLGA4 (BioGRID) [PMID 35831314]; GTF2F1 (IntAct/BioGRID) [PMID 26496610]; H1-2 (BioGRID) [PMID 35831314]; H4C1 (BioGRID) [PMID 30804502]; H4C11 (BioGRID) [PMID 30804502]; H4C12 (BioGRID) [PMID 30804502]; H4C13 (BioGRID) [PMID 30804502]; H4C14 (BioGRID) [PMID 30804502]; H4C15 (BioGRID) [PMID 30804502]; H4C16 (BioGRID) [PMID 30804502]; H4C2 (BioGRID) [PMID 30804502]; H4C3 (BioGRID) [PMID 30804502]; H4C4 (BioGRID) [PMID 30804502]; H4C5 (BioGRID) [PMID 30804502]; H4C6 (BioGRID) [PMID 30804502]; H4C8 (BioGRID) [PMID 30804502]; H4C9 (BioGRID) [PMID 30804502]; HDAC1 (BioGRID) [PMID 35831314]; HDLBP (BioGRID) [PMID 36244648]; HERC2 (BioGRID) [PMID 29511261]; HSF2 (IntAct/BioGRID) [PMID 26496610].
THOC5 interacts with HSPB1 (IntAct/BioGRID) [PMID 25277244]; IMP4 (IntAct/BioGRID) [PMID 26496610]; KIF14 (BioGRID) [PMID 31586073]; KIF1C (IntAct/BioGRID) [PMID 26496610]; KLF16 (IntAct/BioGRID) [PMID 26496610]; LARP7 (BioGRID) [PMID 35831314]; LIG4 (BioGRID) [PMID 22990118]; LSM3 (IntAct/BioGRID) [PMID 22365833]; LUZP4 (BioGRID) [PMID 25662211]; MAGOHB (IntAct/BioGRID) [PMID 26496610]; MKI67 (IntAct/BioGRID) [PMID 26949251]; MRPL12 (IntAct/BioGRID) [PMID 28514442, 33961781]; MRPS27 (IntAct/BioGRID) [PMID 26496610]; MYCN (BioGRID) [PMID 35013218]; MYO1G (IntAct/BioGRID) [PMID 26496610]; NCBP1 (BioGRID) [PMID 17190602]; NCBP2 (IntAct) [PMID 26382858]; NCBP3 (IntAct/BioGRID) [PMID 26382858, 26496610, 32960270]; NEMF (IntAct/BioGRID) [PMID 26496610]; NHSL3 (IntAct/BioGRID) [PMID 26496610]; NUPR1 (BioGRID) [PMID 32780723]; NXF1 (IntAct/BioGRID) [PMID 19165146, 23299939, 35831314]; ODF2 (IntAct) [PMID 35709258]; OXTR (IntAct/BioGRID) [PMID 28298427]; PDGFRA (IntAct/BioGRID) [PMID 26496610].
THOC5 interacts with PIK3CA (IntAct) [PMID 34591642]; PLEKHA4 (BioGRID) [PMID 31091453]; POLDIP3 (IntAct/BioGRID) [PMID 26496610]; PPIE (BioGRID) [PMID 27684187]; PPIL1 (IntAct/BioGRID) [PMID 22365833]; PPP1R9B (BioGRID) [PMID 34591612]; PRC1 (BioGRID) [PMID 31586073]; PRKCA (HPRD) [PMID 15221008]; PRKN (BioGRID) [PMID 35509820]; PRNP (BioGRID) [PMID 36543142]; PSMB1 (BioGRID) [PMID 35831314]; PSMB7 (BioGRID) [PMID 35831314]; RAF1 (BioGRID) [PMID 36244648]; RBM33 (BioGRID) [PMID 35271311]; RBM39 (BioGRID) [PMID 35271311]; RFC4 (BioGRID) [PMID 35831314]; RNF2 (BioGRID) [PMID 24457600]; RNH1 (BioGRID) [PMID 35831314]; RPL22 (IntAct/BioGRID) [PMID 26496610]; RPL27A (IntAct/BioGRID) [PMID 26496610]; RPL6 (IntAct/BioGRID) [PMID 26496610]; RPS10 (BioGRID) [PMID 35831314]; RRP9 (BioGRID) [PMID 22939629]; SARNP (IntAct/BioGRID) [PMID 28514442]; SERPINB12 (IntAct/BioGRID) [PMID 26496610].
THOC5 interacts with SF3A1 (BioGRID) [PMID 35271311]; SIRT1 (IntAct/BioGRID) [PMID 26496610]; SMAD4 (BioGRID) [PMID 17190602]; SNRNP70 (BioGRID) [PMID 29802200]; SNRPA (BioGRID) [PMID 35271311]; SNRPB (BioGRID) [PMID 35271311]; SNRPC (BioGRID) [PMID 35271311]; SSRP1 (BioGRID) [PMID 35271311]; STAU1 (BioGRID) [PMID 36232890]; TAF15 (BioGRID) [PMID 29884807]; TAP1 (IntAct) [PMID 19165146]; THOC1 (IntAct/BioGRID) [PMID 15998806, 19059247, 19165146, 22365833, 22939629, 23299939 and 5 more]; THOC2 (IntAct/BioGRID) [PMID 15998806, 17190602, 19165146, 22939629, 23222130, 23299939 and 3 more]; THOC3 (IntAct/BioGRID) [PMID 15998806, 22939629, 23222130, 26344197, 26496610, 28514442 and 2 more]; THOC6 (IntAct/BioGRID) [PMID 15998806, 22939629, 26344197, 26496610]; THOC7 (IntAct/BioGRID/HPRD) [PMID 15998806, 19059247, 22939629, 26344197, 26496610, 35831314]; TJP1 (BioGRID) [PMID 26344197]; TJP2 (BioGRID) [PMID 22939629]; TNFAIP6 (BioGRID) [PMID 33961781]; TOP1 (BioGRID) [PMID 35271311]; TRIM67 (BioGRID) [PMID 36215168]; UBR7 (BioGRID) [PMID 22939629]; UTRN (BioGRID) [PMID 22939629]; VIM (BioGRID) [PMID 22939629]; WDR74 (IntAct/BioGRID) [PMID 26496610].
THOC5 interacts with XPO4 (BioGRID) [PMID 22939629]; ZC3H11A (IntAct/BioGRID) [PMID 26496610]; ZC3H14 (IntAct/BioGRID) [PMID 26496610]; ZC3H15 (BioGRID) [PMID 22939629]; ZC3H18 (BioGRID) [PMID 29298432]; ZKSCAN5 (BioGRID) [PMID 22939629]; ZNF606 (BioGRID) [PMID 22939629]; ZNF830 (IntAct/BioGRID) [PMID 22365833]; ZPR1 (BioGRID) [PMID 22939629]; ZRANB1 (BioGRID) [PMID 35944360].
THOC5 is in a complex with ACIN1 (CORUM) [PMID 12226669]; ALYREF (IntAct/CORUM) [PMID 12226669, 14681455, 15998806, 33191911]; AQR (CORUM) [PMID 12226669]; BCAS2 (CORUM) [PMID 12226669]; BUD13 (CORUM) [PMID 12226669]; BUD31 (CORUM) [PMID 12226669]; CACTIN (CORUM) [PMID 12226669]; CD2BP2 (CORUM) [PMID 12226669]; CDC40 (CORUM) [PMID 12226669]; CDC5L (CORUM) [PMID 12226669]; CDK12 (CORUM) [PMID 12226669]; CFAP20 (CORUM) [PMID 12226669]; CHTOP (IntAct) [PMID 14681455, 33191911]; CIRBP (CORUM) [PMID 12226669]; CPSF6 (CORUM) [PMID 12226669]; CRNKL1 (CORUM) [PMID 12226669]; CTNNBL1 (CORUM) [PMID 12226669]; CWC15 (CORUM) [PMID 12226669]; CWC22 (CORUM) [PMID 12226669]; DDX17 (CORUM) [PMID 12226669]; DDX23 (CORUM) [PMID 12226669]; DDX39A (IntAct) [PMID 14681455, 33191911]; DDX39B (IntAct/CORUM) [PMID 12226669, 14681455, 15998806, 33191911]; DDX3X (CORUM) [PMID 12226669]; DDX41 (CORUM) [PMID 12226669].
THOC5 is in a complex with DDX46 (CORUM) [PMID 12226669]; DDX5 (CORUM) [PMID 12226669]; DHX15 (CORUM) [PMID 12226669]; DHX16 (CORUM) [PMID 12226669]; DHX38 (CORUM) [PMID 12226669]; DHX8 (CORUM) [PMID 12226669]; DHX9 (CORUM) [PMID 12226669]; DNAJC8 (CORUM) [PMID 12226669]; EFTUD2 (CORUM) [PMID 12226669]; EIF4A3 (CORUM) [PMID 12226669]; ERH (IntAct) [PMID 14681455, 33191911]; ESS2 (CORUM) [PMID 12226669]; FYTTD1 (IntAct) [PMID 14681455, 33191911]; HTATSF1 (CORUM) [PMID 12226669]; IGF2BP3 (CORUM) [PMID 12226669]; IK (CORUM) [PMID 12226669]; ISY1 (CORUM) [PMID 12226669]; LSM2 (CORUM) [PMID 12226669]; LSM3 (CORUM) [PMID 12226669]; LSM4 (CORUM) [PMID 12226669]; LSM6 (CORUM) [PMID 12226669]; LSM7 (CORUM) [PMID 12226669]; LUC7L3 (CORUM) [PMID 12226669]; LUZP4 (IntAct) [PMID 14681455, 33191911]; MAGOH (CORUM) [PMID 12226669].
THOC5 is in a complex with MFAP1 (CORUM) [PMID 12226669]; MOV10 (CORUM) [PMID 12226669]; MTREX (CORUM) [PMID 12226669]; NCBP1 (CORUM) [PMID 12226669]; NCBP2 (CORUM) [PMID 12226669]; NCBP3 (IntAct) [PMID 14681455, 33191911]; NUDT21 (CORUM) [PMID 12226669]; PABPC1 (CORUM) [PMID 12226669]; PAXBP1 (CORUM) [PMID 12226669]; PLRG1 (CORUM) [PMID 12226669]; POLDIP3 (IntAct) [PMID 14681455, 33191911]; PPIE (CORUM) [PMID 12226669]; PPIH (CORUM) [PMID 12226669]; PPIL1 (CORUM) [PMID 12226669]; PPIL2 (CORUM) [PMID 12226669]; PPIL3 (CORUM) [PMID 12226669]; PPM1G (CORUM) [PMID 12226669]; PPWD1 (CORUM) [PMID 12226669]; PRP4K (CORUM) [PMID 12226669]; PRPF18 (CORUM) [PMID 12226669]; PRPF19 (CORUM) [PMID 12226669]; PRPF3 (CORUM) [PMID 12226669]; PRPF31 (CORUM) [PMID 12226669]; PRPF4 (CORUM) [PMID 12226669]; PRPF40A (CORUM) [PMID 12226669].
THOC5 is in a complex with PRPF6 (CORUM) [PMID 12226669]; PRPF8 (CORUM) [PMID 12226669]; PUF60 (CORUM) [PMID 12226669]; RBM15 (CORUM) [PMID 12226669]; RBM17 (CORUM) [PMID 12226669]; RBM22 (CORUM) [PMID 12226669]; RBM25 (CORUM) [PMID 12226669]; RBM39 (CORUM) [PMID 12226669]; RBM8A (CORUM) [PMID 12226669]; RNPS1 (CORUM) [PMID 12226669]; SARNP (IntAct) [PMID 14681455, 33191911]; SART1 (CORUM) [PMID 12226669]; SF1 (CORUM) [PMID 12226669]; SF3A1 (CORUM) [PMID 12226669]; SF3A2 (CORUM) [PMID 12226669]; SF3A3 (CORUM) [PMID 12226669]; SF3B1 (CORUM) [PMID 12226669]; SF3B2 (CORUM) [PMID 12226669]; SF3B3 (CORUM) [PMID 12226669]; SF3B4 (CORUM) [PMID 12226669]; SF3B6 (CORUM) [PMID 12226669]; SLU7 (CORUM) [PMID 12226669]; SMNDC1 (CORUM) [PMID 12226669]; SMU1 (CORUM) [PMID 12226669]; SNRNP200 (CORUM) [PMID 12226669].
THOC5 is in a complex with SNRNP27 (CORUM) [PMID 12226669]; SNRNP40 (CORUM) [PMID 12226669]; SNRNP70 (CORUM) [PMID 12226669]; SNRPA (CORUM) [PMID 12226669]; SNRPA1 (CORUM) [PMID 12226669]; SNRPB (CORUM) [PMID 12226669]; SNRPB2 (CORUM) [PMID 12226669]; SNRPC (CORUM) [PMID 12226669]; SNRPD1 (CORUM) [PMID 12226669]; SNRPD2 (CORUM) [PMID 12226669]; SNRPD3 (CORUM) [PMID 12226669]; SNRPE (CORUM) [PMID 12226669]; SNRPF (CORUM) [PMID 12226669]; SNRPG (CORUM) [PMID 12226669]; SNU13 (CORUM) [PMID 12226669]; SNW1 (CORUM) [PMID 12226669]; SPEN (CORUM) [PMID 12226669]; SRRM1 (CORUM) [PMID 12226669]; SRRM2 (CORUM) [PMID 12226669]; SRRT (CORUM) [PMID 12226669]; SRSF1 (CORUM) [PMID 12226669]; SRSF11 (CORUM) [PMID 12226669]; SRSF2 (CORUM) [PMID 12226669]; SRSF3 (CORUM) [PMID 12226669]; SRSF4 (CORUM) [PMID 12226669].
THOC5 is in a complex with SRSF5 (CORUM) [PMID 12226669]; SRSF6 (CORUM) [PMID 12226669]; SRSF7 (CORUM) [PMID 12226669]; SRSF9 (CORUM) [PMID 12226669]; SYF2 (CORUM) [PMID 12226669]; TCERG1 (CORUM) [PMID 12226669]; TFIP11 (CORUM) [PMID 12226669]; THOC1 (IntAct/CORUM) [PMID 12226669, 14681455, 15833825, 15998806, 33191911]; THOC2 (IntAct/CORUM) [PMID 12226669, 14681455, 15833825, 15998806, 33191911]; THOC3 (IntAct/CORUM) [PMID 12226669, 14681455, 15833825, 15998806, 33191911]; THOC6 (IntAct/CORUM) [PMID 12226669, 14681455, 15833825, 15998806, 33191911]; THOC7 (IntAct/CORUM) [PMID 12226669, 14681455, 15833825, 15998806, 33191911]; TRA2B (CORUM) [PMID 12226669]; TRIR (CORUM) [PMID 12226669]; TXNL4A (CORUM) [PMID 12226669]; U2AF1 (CORUM) [PMID 12226669]; U2AF2 (CORUM) [PMID 12226669]; U2SURP (CORUM) [PMID 12226669]; USP39 (CORUM) [PMID 12226669]; VIRMA (CORUM) [PMID 12226669]; WBP11 (CORUM) [PMID 12226669]; WTAP (CORUM) [PMID 12226669]; XAB2 (CORUM) [PMID 12226669]; ZC3H11A (IntAct) [PMID 14681455, 33191911]; ZNF207 (CORUM) [PMID 12226669].